Gene list: Intracranial Arteriosclerosis
Species: Homo sapiens
Database: Harmonizome dataset HuGE Navigator Gene-Phenotype Associations
Set type: phenotype
Association: gene-phenotype associations by automated GWAS curation
Measurement: genetic association by text-mining

Genes (54):
- ABCA1 (ATP binding cassette subfamily A member 1)
- ACE (angiotensin I converting enzyme)
- ADIPOQ (adiponectin, C1Q and collagen domain containing)
- ADM (adrenomedullin)
- AGT (angiotensinogen)
- ALOX5AP (arachidonate 5-lipoxygenase activating protein)
- APOA1 (apolipoprotein A1)
- APOA5 (apolipoprotein A5)
- APOB (apolipoprotein B)
- APOC3 (apolipoprotein C3)
- APOE (apolipoprotein E)
- BDNF (brain derived neurotrophic factor)
- CD14 (CD14 molecule)
- CPB2 (carboxypeptidase B2)
- CRP (C-reactive protein)
- CX3CR1 (C-X3-C motif chemokine receptor 1)
- CYBA (cytochrome b-245 alpha chain)
- FABP1 (fatty acid binding protein 1)
- FABP2 (fatty acid binding protein 2)
- GSTO1 (glutathione S-transferase omega 1)
- HFE (homeostatic iron regulator)
- HIF1A (hypoxia inducible factor 1 subunit alpha)
- HLA-DRB1 (major histocompatibility complex, class II, DR beta 1)
- IGF1R (insulin like growth factor 1 receptor)
- IL10 (interleukin 10)
- IL18 (interleukin 18)
- IL1B (interleukin 1 beta)
- IL1RN (interleukin 1 receptor antagonist)
- IL6 (interleukin 6)
- ITGB3 (integrin subunit beta 3)
- LCAT (lecithin-cholesterol acyltransferase)
- LDLR (low density lipoprotein receptor)
- LGALS2 (galectin 2)
- LPL (lipoprotein lipase)
- LTA (lymphotoxin alpha)
- LTB (lymphotoxin beta)
- MGP (matrix Gla protein)
- MMP3 (matrix metallopeptidase 3)
- MMP9 (matrix metallopeptidase 9)
- MTHFR (methylenetetrahydrofolate reductase)
- NOS3 (nitric oxide synthase 3)
- PDE4D (phosphodiesterase 4D)
- PDX1 (pancreatic and duodenal homeobox 1)
- PLAT (plasminogen activator, tissue type)
- PON1 (paraoxonase 1)
- PON2 (paraoxonase 2)
- PTEN (phosphatase and tensin homolog)
- RETN (resistin)
- SELP (selectin P)
- SERPINE1 (serpin family E member 1)
- SLC6A4 (solute carrier family 6 member 4)
- TNF (tumor necrosis factor)
- TNFRSF4 (TNF receptor superfamily member 4)
- TNFSF4 (TNF superfamily member 4)
